Decreased White Fat Cell Size MP:0009133
Mus musculus, Enrichr library MGI Mammalian Phenotype Level 4 2024

Set type: genes associated with a phenotype
Resource: http://www.informatics.jax.org/

Genes (57):
- Sra1 (steroid receptor RNA activator 1)
- Nr2c2 (nuclear receptor subfamily 2, group C, member 2)
- Sertad2 (SERTA domain containing 2)
- Eprs1 (glutamyl-prolyl-tRNA synthetase 1)
- Fgf21 (fibroblast growth factor 21)
- Npr3 (natriuretic peptide receptor 3)
- Asap1 (ArfGAP with SH3 domain, ankyrin repeat and PH domain1)
- Ccny (cyclin Y)
- Clstn3 (calsyntenin 3)
- Rapgef3 (Rap guanine nucleotide exchange factor (GEF) 3)
- Adcy3 (adenylate cyclase 3)
- Pik3r1 (phosphoinositide-3-kinase regulatory subunit 1)
- LINC01157
- Apmap (adipocyte plasma membrane associated protein)
- Ccdc92 (coiled-coil domain containing 92)
- Fmo5 (flavin containing monooxygenase 5)
- Samd4 (sterile alpha motif domain containing 4)
- Pck1 (phosphoenolpyruvate carboxykinase 1, cytosolic)
- Rbl1 (RB transcriptional corepressor like 1)
- Cmklr2 (chemerin chemokine-like receptor 2)
- G0s2 (G0/G1 switch gene 2)
- Tgfb1 (transforming growth factor, beta 1)
- Maf1 (MAF1 homolog, negative regulator of RNA polymerase III)
- Creb3 (cAMP responsive element binding protein 3)
- Ccdc3 (coiled-coil domain containing 3)
- Mir378a (microRNA 378a)
- Fto (FTO alpha-ketoglutarate dependent dioxygenase)
- Trib1 (tribbles pseudokinase 1)
- Mfsd2a (MFSD2 lysolipid transporter A, lysophospholipid)
- Nr1h4 (nuclear receptor subfamily 1, group H, member 4)
- Mir22 (microRNA 22)
- Agpat2 (1-acylglycerol-3-phosphate O-acyltransferase 2)
- Cidea (cell death-inducing DNA fragmentation factor, alpha subunit-like effector A)
- Alkal2 (ALK and LTK ligand 2)
- Foxa3 (forkhead box A3)
- Pparg (peroxisome proliferator activated receptor gamma)
- Enpp1 (ectonucleotide pyrophosphatase/phosphodiesterase 1)
- Cnot3 (CCR4-NOT transcription complex, subunit 3)
- Lyplal1 (lysophospholipase-like 1)
- Nos3 (nitric oxide synthase 3, endothelial cell)
- Foxo6 (forkhead box O6)
- Esrra (estrogen related receptor, alpha)
- Agtr2 (angiotensin II receptor, type 2)
- Ncor2 (nuclear receptor co-repressor 2)
- Abhd6 (abhydrolase domain containing 6)
- Zbtb22 (zinc finger and BTB domain containing 22)
- Zfp516 (zinc finger protein 516)
- Arrdc3 (arrestin domain containing 3)
- Ncoa3 (nuclear receptor coactivator 3)
- Ncor1 (nuclear receptor co-repressor 1)
- Bmal1 (basic helix-loop-helix ARNT like 1)
- Phf2 (PHD finger protein 2)
- Lnpep (leucyl/cystinyl aminopeptidase)
- Plin1 (perilipin 1)
- Adgra1 (adhesion G protein-coupled receptor A1)
- Bscl2 (BSCL2 lipid droplet biogenesis associated, seipin)
- Hif1an (hypoxia-inducible factor 1, alpha subunit inhibitor)
